Organism: Homo sapiens
Source: ChEA3 tissue library, heart
Content: genes co-expressed with the factor in samples of this tissue

Co-expressed genes (300):
KCNK1, SLC25A26, PPP1CC, MYBPHL, FAM216B, RHBDL3, TRAJ39, PRDX6, CACYBP, CPLX3, ATPSCKMT, GPBP1, SH3KBP1, RNF114, PPIL1, DHRS9, PSMA3, FAM78B, CLDN12, DRAM2, TMT1B, UBXN10, TOGARAM2, TRAC, SHOX2,
MED21, DNAJC21, ENTREP2, EBAG9, KCTD6, KCNK3, RAD1, VAPA, HIKESHI, LONRF1, MRPL50, CFAP45, TM2D3, SECISBP2, DNAJC2, LYAR, LMAN1L, ZNF271P, TMEM126A, CDH22, PRMT3, SNRNP48, TRIT1, FBLN1, DHRS7C,
CWC22, CABLES2, RP11-810K23.10, TMEM126B, SOD3, UBE2D3, RRP15, SYS1, STEAP2, PIGC, WIF1, TTC1, KCNA5, GJD2, PPID, NEIL2, TEFM, RBM17, XTBD1, C8orf76, MRPL18, SAYSD1, TCF24, PPP4R3A, NUDC,
CLDND1, SRRM3, SRSF7, CDH26, CH25H, DNAJC19, RHOH, TMEM81, CNOT9, TC2N, SNRPA1, CMC1, ZBTB21, TPD52L1, PPP1R1A, TRMT11, CHCHD4, ZSCAN21, RPL35P6, UNC50, HIBCH, ANKRD10, SSBP1, INPP1, DTNBP1,
COQ2, CWC25, GRB14, DNAJA1, LSM12, NDUFA12, PCCA, POLR1D, GRK3, MTRF1, ABHD3, HSD17B4, SAV1, NTRK2, HDHD2, ZNF770, SOD1, MRPL20, ANAPC7, ABCA17P, MSL2, PIGP, HSF2, COPS5, AEBP2,
WDR20, HSPBAP1, ACOT13, MFF, FAM222A, CTBP2, MRPL3, GGPS1, PPA1, AK6, MRPL13, ALKBH1, CFAP276, MTERF3, CEBPG, C11orf96, THOC1, TCHP, NR2C1, ZNF195, NDUFAF7, CDC26, MRS2, AGO1, KCMF1,
CFD, RPRD1B, SBK2, TMEM176A, SMIM20, ZSCAN9, PET117, EMC2, CIAO2A, GRIA1, TRAJ49, BCL3, KCNJ3, FXR1, ASF1A, XBP1, NIT2, TCP1, RP11-168A11.4, BLM, KCNMB2, NDUFAB1, COA4, PEBP1, RASL12,
PSME3IP1, ACAA2, TENT4B, POLG2, OXCT2P1, MTPAP, BRD7, NKAPD1, USP7, ZNF682, PDCD2, PHF20, SNX5, SLC6A16, MRPL51, RUFY3, SEMA4D, CLEC4GP1, TLCD5, CMAS, RBM27, GCH1, ATG5, RNF168, VDAC2,
ZBTB49, NGRN, GKAP1, LYSMD4, TMEM50B, FBXO45, BRIX1, CEP95, TLK2, NQO2, SMIM12, PIGU, QRSL1, TSLIG3B, MRPL32, AGTPBP1, CDHR1, ICE2, HMCES, TAMM41, MTARC1, ARMC1, MKKS, CRKL, EPB41L4B,
CSTF1, SUDS3, C1orf52, SPTSSA, AASDH, NUDT9, MRPS27, ATL2, ZNF207, SUPT7L, HVCN1, AGFG1, TADA1, YTHDF1, MICOS10, GTF2F2, NDUFAF4, FLCN, CD5L, FRA10AC1, YIPF6, HSP90AA1, ARRB2, HAT1, MFHAS1,
TRMT6, EIF2S1, TRMT10C, TTF1, GTF3A, NDUFAF6, CAMK2N1, ATP23, HSPE1, RBM28, LTV1, NAA30, RIC8B, SGSM1, THAP1, RBM26, BOD1, DDX18, NGDN, ANAPC16, STAMBPL1, CELF1, DDX55, TRMT13, PITHD1,
ARL14EP, ZNF480, PRXL2A, CST3, OLA1, SCARA5, MRFAP1L1, PHAF1, TMEM242, NAPG, TASP1, RILPL1, LYSET, MLPH, ZNF138, LMX1B, ARL3, APOO, MED17, GPATCH4, CUL4A, RASSF3, ABCA11P, SNN, FUNDC2

Transcription factor: NFXL1 (nuclear transcription factor, X-box binding like 1)
